microRNA set: UBN2
Species: Homo sapiens
Database: miEAA, miRTarBase mature

microRNAs (179):
hsa-miR-221-3p hsa-miR-6715a-3p hsa-miR-520d-3p hsa-miR-3606-3p hsa-miR-7856-5p hsa-miR-5702 hsa-miR-511-3p hsa-miR-3126-5p hsa-miR-6843-3p hsa-miR-208a-3p hsa-miR-4510 hsa-miR-130a-3p hsa-miR-653-3p hsa-miR-10a-5p hsa-miR-4524b-5p hsa-miR-524-5p hsa-miR-4430 hsa-miR-190a-3p hsa-miR-520c-3p hsa-miR-503-5p hsa-miR-492 hsa-miR-26a-5p hsa-miR-372-3p hsa-miR-6509-3p hsa-miR-4465
hsa-miR-4517 hsa-miR-3927-5p hsa-miR-19a-3p hsa-miR-765 hsa-miR-5190 hsa-miR-6126 hsa-miR-4662a-5p hsa-miR-4775 hsa-miR-133a-5p hsa-miR-302e hsa-miR-1976 hsa-miR-6130 hsa-miR-5089-3p hsa-miR-301b-3p hsa-miR-130b-3p hsa-miR-125b-2-3p hsa-miR-101-3p hsa-miR-17-3p hsa-miR-520e-3p hsa-miR-548aj-5p hsa-let-7e-5p hsa-miR-195-5p hsa-miR-889-5p hsa-miR-548aw hsa-miR-3658
hsa-miR-4635 hsa-miR-519a-3p hsa-miR-150-3p hsa-miR-6133 hsa-miR-6778-3p hsa-miR-218-5p hsa-miR-513b-5p hsa-miR-5694 hsa-miR-1250-3p hsa-miR-603 hsa-miR-548g-5p hsa-miR-5701 hsa-miR-937-5p hsa-miR-499a-5p hsa-miR-19b-3p hsa-miR-575 hsa-miR-4263 hsa-miR-103a-3p hsa-miR-4535 hsa-miR-5787 hsa-miR-9500 hsa-miR-6127 hsa-miR-513a-3p hsa-miR-519c-3p hsa-miR-3168
hsa-miR-2392 hsa-miR-187-5p hsa-miR-3942-3p hsa-miR-302d-3p hsa-miR-3163 hsa-miR-4524a-5p hsa-miR-375-3p hsa-miR-378a-5p hsa-miR-5693 hsa-miR-7154-3p hsa-miR-1303 hsa-miR-3074-3p hsa-miR-382-3p hsa-miR-329-3p hsa-miR-6838-5p hsa-miR-520d-5p hsa-miR-4455 hsa-miR-15a-5p hsa-miR-600 hsa-miR-520a-3p hsa-miR-362-3p hsa-miR-6790-3p hsa-miR-659-5p hsa-miR-16-5p hsa-miR-4800-5p
hsa-miR-431-5p hsa-miR-497-5p hsa-miR-454-5p hsa-miR-16-1-3p hsa-miR-6821-3p hsa-miR-1468-3p hsa-miR-6757-3p hsa-miR-4784 hsa-miR-153-5p hsa-miR-1226-5p hsa-miR-6875-5p hsa-miR-373-3p hsa-miR-302b-3p hsa-miR-4653-3p hsa-miR-424-5p hsa-miR-548f-5p hsa-miR-513c-3p hsa-miR-208b-3p hsa-miR-4676-5p hsa-miR-520b-3p hsa-miR-6861-3p hsa-miR-4493 hsa-miR-6858-3p hsa-miR-4640-3p hsa-miR-8485
hsa-miR-8068 hsa-miR-4276 hsa-miR-6888-5p hsa-miR-545-3p hsa-miR-548v hsa-miR-3652 hsa-miR-4540 hsa-miR-6842-3p hsa-miR-100-5p hsa-miR-590-3p hsa-miR-383-5p hsa-miR-1297 hsa-miR-646 hsa-miR-302c-3p hsa-miR-454-3p hsa-miR-181a-2-3p hsa-miR-4717-3p hsa-miR-5094 hsa-miR-15b-5p hsa-miR-640 hsa-miR-4803 hsa-miR-197-3p hsa-miR-574-5p hsa-miR-222-3p hsa-miR-6739-3p
hsa-miR-1290 hsa-miR-605-3p hsa-miR-6747-3p hsa-miR-6848-3p hsa-miR-1193 hsa-miR-194-3p hsa-miR-4789-3p hsa-miR-4295 hsa-miR-302a-3p hsa-miR-495-5p hsa-miR-6834-5p hsa-miR-26b-5p hsa-miR-548x-5p hsa-miR-6715b-3p hsa-miR-6867-5p hsa-miR-4505 hsa-miR-186-3p hsa-miR-144-3p hsa-miR-6129 hsa-miR-301a-3p hsa-miR-519b-3p hsa-miR-4457 hsa-miR-3617-5p hsa-miR-3150b-3p hsa-miR-6894-5p
hsa-miR-641 hsa-miR-6734-5p hsa-miR-223-5p hsa-miR-3666
